Organism: Danio rerio
Source: Gene Ontology annotations
Aspect: biological process
Evidence codes: IMP mutant phenotype

Genes annotated directly (2):
- rax (retina and anterior neural fold homeobox): acts upstream of or within, IMP PMID:24026122
- wnt11f2 (wnt 11, family member 2): acts upstream of or within, IMP PMID:15996547

GO term: eye field cell fate commitment involved in camera-type eye formation
The commitment of neurectodermal cells to cells of the eye field and their capacity to differentiate into eye field cells. Eye field cells are neurectodermal cells that will form the optic placode.
Identifier: GO:0060898
Parent terms: is a cell fate commitment involved in pattern specification; part of lens placode formation involved in camera-type eye formation; part of neural plate regionalization
